# rno-miR-3547

Organism: Rattus norvegicus
Source: miRDB v6.0
Method: targets predicted by MirTarget, scored from 50 to 100; a score above 80 is most likely real

Predicted targets, score 80 to 90 (35):
Abhd12, Adamts12, Angptl4, Apoa5, Cdkn1a, Cercam, Clk1, Cmpk1, Cpne8, Dcakd, Dhx36, Dvl2, Hmg20a, Lamtor1, Lrfn4, Mall, Megf9, N4bp1, Naa40, Oxct1, Plekhf2, Plp1, Poglut2, Prickle2, Prss35,
Rhoxf8, Slc25a53, Smarce1, Sppl2b, Tmem117, Traf3, Tspan4, Ythdf1, Zbtb5, Znf57l

Predicted targets, score 90 to 100 (10):
- Aurkb (aurora kinase B)
- Chsy1 (chondroitin sulfate synthase 1)
- Col11a1 (collagen type XI alpha 1 chain)
- Dnmt3b (DNA methyltransferase 3 beta)
- Dusp2 (dual specificity phosphatase 2)
- Kctd15 (potassium channel tetramerization domain containing 15)
- Rgs4 (regulator of G-protein signaling 4)
- Rnf138 (ring finger protein 138)
- Ubn1 (ubinuclein 1)
- Zfp91 (zinc finger protein 91)
